WAY-326687
Homo sapiens, Probes & Drugs

Targets (4):
- FBXO3 (F-box protein 3): biochemical pActivity 4.5
- KMT2A (lysine methyltransferase 2A): biochemical pActivity 4.85
- MEN1 (menin 1): biochemical pActivity 4.85
- RORC (RAR related orphan receptor C): biochemical pActivity 6.7
